Organism: Rattus norvegicus
Source: Rat Genome Database disease ontology annotations
Evidence codes: ISO sequence orthology; ISS sequence or structural similarity

Genes annotated directly (2):
- Kiaa0586 (KIAA0586 homolog): ISO from ClinVar PMID:25741868
- Timm8a1 (translocase of inner mitochondrial membrane 8A1): ISO from OMIM; ISO from ClinVar PMID:10878669; ISO PMID:11601506; 4 more

Disease: deafness-dystonia-optic neuronopathy syndrome
A mitochondrial metabolism disease that is characterized by hearing loss that begins early in life, problems with movement, impaired vision, and behavior problems, and has material basis in mutations in the TIMM8A gene resulting in abnormal protein transport within the mitochondria.
Identifier: DOID:0050757
Synonyms: DDP; DDS; deafness (DFN-1) dystonia, mental deficiency and blindness; deafness-dystonia-optic atrophy syndrome; deafness dystonia syndrome; Jensen syndrome
Parent terms: is a cortical deafness; is a intellectual disability; is a dementia; is a syndrome; is a dystonia; is a optic atrophy; is a mitochondrial metabolism disease; is a Deaf-Blind Disorders
